# T70-White-Adipose Female 8W

Organism: Rattus norvegicus
Source: Enrichr library MoTrPAC 2023
Set type: genes responding to endurance training in rat tissues
Resource: https://motrpac-data.org/

Up-regulated or higher (92):
Srebf1, Plscr1, AABR07034428.1, Spink5, Csn1s1, AABR07005535.1, Sat1, AABR07044416.2, Retreg1, Dnajc6, Gjb2, Cyp24a1, Lalba, Mrps6, Dmkn, Atp2c2, Rwdd2a, Scgb2a1, Plet1, Mia, Muc1, Fam110a, AABR07061005.2, Stard10, Muc15,
Sod1, Olah, Aqp3, Dhrs11, Wap, Lao1, Sowahb, Aurka, Ca8, Dclre1c, Ca2, Spmip11, AABR07006232.1, Aldoc, Acsf2, Slc45a3, Aadacl4fm2, Xylt2, Acot1, Slc44a4, Mien1, Fads2, Tf, Gjb1, Wfdc3,
Bcl2l15, Crabp2, Slc28a3, Slc14a1, Aacs, Tmprss4, Cfb, Csn1s2b, Slc5a1, Aass, Slc16a1, Kcnn4, Pigr, Endou, Csn3, Elf5, Acacb, Dzip1-ps1, Fam20c, Prrg2, Nkpd1, Hmgcs2, Btn1a1, Nxn, Lcn2,
Csn2, Smpdl3b, Qsox1, Csn1s2a, Stfa2, Fasn, Inhca, AABR07067882.1, Ca6, Tmem79, Fads1, Hacd2, Cd177, Lig1, Adgrf2, Tmem25, Adcy10

Down-regulated or lower (10):
AABR07034273.1, C1qtnf6, Dcun1d2, Fam124b, Fam131a, Gp2, Gzmc, Id3, Jund, Tmprss11a
